Vascular smooth muscle cell(VSMC), Bronchial vessel
Homo sapiens, CellMarker 2.0

Cell Ontology: CL:0000359
Papers: A molecular cell atlas of the human lung from single-cell RNA sequencing. Nature 2020 (PMID 33208946)
Tissue: Bronchial vessel
Condition: normal

Marker genes (4):
- TAGLN (transgelin): experiment (PMID 33208946)
- CNN1 (calponin 1): experiment (PMID 33208946)
- ACTA2 (actin alpha 2, smooth muscle): experiment (PMID 33208946)
- RGS5 (regulator of G protein signaling 5): experiment (PMID 33208946)
